microRNA set: nucleoplasm
Species: Mus musculus
Database: miEAA, miRPathDB GO Cellular component mature

microRNAs (6):
mmu-miR-1932, mmu-miR-450a-5p, mmu-miR-7085-3p, mmu-miR-3080-3p, mmu-miR-100-3p, mmu-miR-532-5p
